Organism: Homo sapiens
Source: ENCODE eCLIP, as collected in the RBP Gene Set Collection v1.0
Content: genes whose RNA carries reproducible eCLIP peaks of the protein in the named cell line

Bound RNAs (179):
CWF19L1, SNORA46, CHD8, SNORD59A, THAP9-AS1, SCARNA21, SNORA12, SNORA11F, SNORD1B, SNORD8, SNORD101, SCARNA2, RPS12, WDR74, RPS8, SNORD97, SCARNA22, SNORA73A, RPL17, SNORD1C, RPL3, CCT4, SNORD118, SNORD70B, ZFAS1,
SNHG4, RPL4, PHB2, RNF149, SCARNA10, HDAC7, SNORD4A, SNORD87, ACADM, NCAPD2, RPL7A, RPL23A, SNORA6, SNORD58B, GAS5, NSD2, SNORD35B, SNORD14D, SNORD16, PUM1, HSPA9, CCAR1, SNORD45B, UFD1, SNORD10,
CEP72, SNORD11, SNORD93, SNORD11B, SNORD46, SNORD28, RPL21, EIF1AX, GMPR, SNORD19C, TERC, ATG16L1, SNORD18C, SNORD117, SNHG16, SNHG3, SCARNA9, SNORD99, SNORD57, TSR1, SNORD36A, SNORA74A, SNORD2, NEAT1, RPS13,
TNPO2, HNRNPU, SNHG10, SNORD9, RABGGTB, DGLUCY, NOP56, SNORD14E, SNORD91A, HBE1, SCARNA13, EEF2, SNORD42A, MAST2, SNHG1, SNHG32, SNHG12, SEC31A, EIF4G2, RBMX, HBG2, SF3B3, SNORD89, RNU6-9, TFR2,
CNOT1, SNORD14A, SNORD30, EIF4A1, SNORD45A, NOP58, RPS11, SNORD65, SNORD56, KDM5C, SNORD48, CHD3, SNORD14B, SNORD18B, SCARNA12, SNORD1A, TMEM107, SNORD12, DDX39B, RPL17-C18orf32, ATP5F1B, TNKS, MED24, SNORD15A, CEP295,
POLG-DT, SCARNA5, RPS3, SCARNA1, LDHA, PPP1R8, SCARNA7, SUPT7L, SNORD12C, HSF1, SRPRA, SNORD36C, SNHG19, SNHG29, MATR3, SNORD42B, SNORD84, SNORD63, SCARNA17, SCARNA6, SNORD24, SNORD43, HSPA8, SNHG6, SNORD4B,
KBTBD11-OT1, SNORD12B, SNORD61, RCC1, SNORD124, KPNA4, SNHG26, ARHGEF10, SNORD91B, EIF4A2, GNL3, SNORD36B, SNORD111, RNU2-2, SNORD14C, SNORD102, SNORD60, SNORD37, SNORD98, RPL37, RPSA, TRRAP, SNHG22, SNORD45C, SENP3-EIF4A1,
SNORD70, SNORA11B, ATP6V1G2-DDX39B, SNORD72

RNA-binding protein and cell line: ZC3H8 K562
